microRNA set: RAP1A
Species: Homo sapiens
Database: miEAA, miRTarBase mature

microRNAs (45):
hsa-let-7e-5p, hsa-miR-10a-3p, hsa-miR-122b-5p, hsa-miR-1268a, hsa-miR-1268b, hsa-miR-1272, hsa-miR-1277-5p, hsa-miR-135a-3p, hsa-miR-18a-5p, hsa-miR-18b-5p, hsa-miR-19a-3p, hsa-miR-19b-3p, hsa-miR-203a-3p, hsa-miR-203a-5p, hsa-miR-302c-3p, hsa-miR-337-3p, hsa-miR-340-3p, hsa-miR-412-3p, hsa-miR-4470, hsa-miR-4471, hsa-miR-4473, hsa-miR-4486, hsa-miR-4671-3p, hsa-miR-4684-5p, hsa-miR-4735-3p,
hsa-miR-4761-5p, hsa-miR-4799-5p, hsa-miR-5000-5p, hsa-miR-512-3p, hsa-miR-520f-3p, hsa-miR-548c-3p, hsa-miR-551b-5p, hsa-miR-5692b, hsa-miR-5692c, hsa-miR-585-3p, hsa-miR-636, hsa-miR-6715a-3p, hsa-miR-6750-5p, hsa-miR-6754-3p, hsa-miR-6771-3p, hsa-miR-6822-5p, hsa-miR-6827-3p, hsa-miR-6837-3p, hsa-miR-759, hsa-miR-8059
